Organism: Drosophila melanogaster
Source: Alliance of Genome Resources curated wild-type expression

Genes expressed here (1):
- mtSSB (mitochondrial single stranded DNA-binding protein): (larval stage, immunohistochemistry) PMID:1460464

Structure: abdominal 2 segment border muscle cell
Any muscle cell (FBbt:00005074) that is part of some abdominal 2 segment border muscle (FBbt:00058533).
Identifier: FBbt:00000716
Synonyms: A2 SBM cell
Parent terms: is a A1-7 segment border muscle cell; is a abdominal 2 lateral transverse muscle cell; part of abdominal 2 segment border muscle
